# Absent frontal sinuses

Organism: Homo sapiens
Source: DisGeNET, all sources
Class: Finding

Score 0.1 to 0.3 (9):
- ATRX (ATRX chromatin remodeler)
- RUNX2 (RUNX family transcription factor 2)
- COL11A1 (collagen type XI alpha 1 chain)
- CTSK (cathepsin K)
- FLNA (filamin A)
- TRIM37 (tripartite motif containing 37)
- NOTCH2 (notch receptor 2)
- DNAI1 (dynein axonemal intermediate chain 1)
- MAGEL2 (MAGE family member L2)

UMLS: C1855669
